Organism: Mus musculus
Source: Rat Genome Database disease ontology annotations
Evidence codes: IEP expression pattern; IGI genetic interaction; IMP mutant phenotype; ISO sequence orthology

Genes annotated directly (13):
- Chek2 (checkpoint kinase 2): ISO from ClinVar PMID:10617473
- Myd88 (myeloid differentiation primary response gene 88): ameliorates, IMP PMID:17615359
- Map3k8 (mitogen-activated protein kinase kinase kinase 8): IGI PMID:22451924
- Ptgs2 (prostaglandin-endoperoxide synthase 2): ISO from CTD PMID:10753194
- Ccnd1 (cyclin D1): ISO from CTD PMID:12584176
- Serpine1 (serine (or cysteine) peptidase inhibitor, clade E, member 1): treatment, IMP PMID:18258607
- Axin2 (axin 2): IEP PMID:11809809
- Mlh1 (mutL homolog 1): ISO PMID:25561800
- Apc (APC, WNT signaling pathway regulator): ISO from CTD PMID:12189188
- Jun (Jun proto-oncogene, AP-1 transcription factor subunit): ISO from CTD PMID:12584176
- Ptgs1 (prostaglandin-endoperoxide synthase 1): ISO from CTD PMID:10753194
- Pkd1 (polycystin 1, transient receptor potential channel interacting): ISO from ClinVar PMID:25741868
- Gnrh1 (gonadotropin releasing hormone 1): ISO from CTD PMID:24431404

Further genes annotated to more specific terms (10):
- Cyp24a1 (cytochrome P450, family 24, subfamily a, polypeptide 1)
- Hdac2 (histone deacetylase 2)
- Trpm7 (transient receptor potential cation channel, subfamily M, member 7)
- Sema4a (sema domain, immunoglobulin domain (Ig), transmembrane domain (TM) and short cytoplasmic domain, (semaphorin) 4A)
- Ghr (growth hormone receptor)
- Mir155 (microRNA 155)
- Alox5 (arachidonate 5-lipoxygenase)
- Pms2 (PMS1 homolog2, mismatch repair system component)
- Ilk (integrin linked kinase)
- Pms1 (PMS1 homolog 1, mismatch repair system component)

Disease: Intestinal Polyps
Discrete abnormal tissue masses that protrude into the lumen of the INTESTINE. A polyp is attached to the intestinal wall either by a stalk, pedunculus, or by a broad base.
Identifier: DOID:9001642
Synonyms: Intestinal Polyp
Parent terms: is a Polyps
Child terms with annotated genes: Colonic Polyps (12)
